lipid transfer activity
Candida parapsilosis CDC317, Gene Ontology annotations

Removes a lipid from a membrane or a monolayer lipid particle, transports it through the aqueous phase while protected in a hydrophobic pocket, and brings it to an acceptor membrane or lipid particle. This results in intermembrane transfer of lipids.

Identifier: GO:0120013
Synonyms: intermembrane lipid transfer activity
Parent terms: is a transporter activity; is a lipid carrier activity
Aspect: molecular function
Evidence codes: IEA electronic annotation

Genes annotated directly (1):
- HET1 (Het1p): enables, IEA
